hsa-miR-4654
Homo sapiens, Harmonizome dataset TargetScan Predicted Conserved microRNA Targets

Link: http://www.targetscan.org/cgi-bin/targetscan/vert_70/targetscan.cgi?mirg=hsa-miR-4654
Set type: microRNA
Association: target gene-microRNA associations predicted using conserved miRNA seed sequences
Measurement: association by computational motif search

Genes (106):
GNG2, NCSTN, HYCC2, PAXBP1, ANTXR1, ELAVL1, MMP8, DNAJA2, ROBO2, BLOC1S5, ABI2, POLDIP2, RAG2, COL11A2, SP4, CNOT8, MOGS, MTCP1, TSEN15, ZBTB8A, TSHZ3, STARD10, ASPH, SLC12A5, FBXL7,
C3orf38, ZNF641, PIK3AP1, TMEM50A, IKZF2, UQCC1, YWHAZ, UBXN10, HS3ST4, RNFT2, BCL2L2, XKR6, ATP2B3, VAPA, TENM4, NPR3, SLC30A7, TP53, SOX5, SPRY3, FNBP1L, ERMN, UBE2H, TNPO3, CENPP,
UST, MYO19, PIP5K1A, ADCYAP1R1, UBE3D, LMX1B, IGLON5, DCLK1, RABL3, PTP4A1, PARVA, NCOA7, BRCA1, RPRD1A, NOLC1, GARRE1, ENC1, CDAN1, ERAP1, HNRNPU, CTNND1, UNC5D, ODAD3, SHROOM4, NUDT4,
PDP2, PPIL1, DIAPH1, GMEB2, FGF7, ZNF740, MPIG6B, TMEM151B, SMIM43, SCRN1, GRIK3, PKLR, LIMD2, ZNF664, ATP2B2, IGF2BP1, POU2AF1, CCDC97, LDLRAD4, TAOK1, RNF125, SLC5A3, MEF2D, CACNA1C, EPHA7,
NPTX1, RLIM, UCK2, PURB, MEX3A, NFIA
